Organism: Schizosaccharomyces pombe
Source: PomBase single-locus phenotype annotations

Genes whose perturbation gives this phenotype (1):
- pcp1 (gamma tubulin complex linker, pericentrin/kendrin Pcp1): pcp1-18 (amino_acid_mutation, Not assayed or wild type, cell growth assay) PMID:19942852; pcp1-15 (amino_acid_mutation, Not assayed or wild type, cell growth assay) PMID:19942852

Phenotype: decreased mitotic spindle microtubule nucleation from spindle pole body
A microtubule cytoskeleton organization phenotype observed in the vegetative growth phase of the life cycle in which nucleation of spindle microtubules from the spindle pole body (SPB) occurs to a lesser extent than normal.
Identifier: FYPO:0006593
Synonyms: decreased microtubule nucleation from spindle pole body during mitotic cell cycle; decreased mitotic spindle microtubule nucleation by spindle pole body; decreased mitotic spindle microtubule nucleation from SPB; decreased mitotic spindle microtubule nucleation from spindle pole body during mitotic M phase; decreased mitotic spindle microtubule nucleation from spindle pole body during vegetative growth; decreased spindle microtubule nucleation from mitotic SPB
Parent terms: is a decreased mitotic microtubule nucleation
